Thrombospondin complex
Homo sapiens, Enrichr library Jensen COMPARTMENTS

Set type: proteins located in a subcellular compartment
Resource: http://compartments.jensenlab.org/

Genes (317):
18S, A2M, ACAN, ADAM10, ADAM12, ADAM15, ADAM17, ADAM19, ADAM28, ADAM33, ADAM7, ADAM8, ADAM9, ADAMDEC1, ADAMTS1, ADAMTS10, ADAMTS12, ADAMTS13, ADAMTS14, ADAMTS15, ADAMTS16, ADAMTS17, ADAMTS18, ADAMTS19, ADAMTS2,
ADAMTS20, ADAMTS3, ADAMTS4, ADAMTS5, ADAMTS6, ADAMTS7, ADAMTS8, ADAMTS9, ADAMTSL1, ADAMTSL2, ADAMTSL3, ADAMTSL4, ADAMTSL5, ADGRB1, ADGRB2, ADGRB3, ADGRF5, AGGF1, ALB, ANG, ANGPT4, ANGPTL4, ANGPTL8, AREG, ASPN,
ATP8B1, AZU1, B3GLCT, BCAN, BEST2, BGLAP, BGN, BMP1, C1QL1, C1QL3, C1QL4, C1R, C1S, C3, C6, CALR, CCBE1, CCL2, CCL3, CCL3L1, CCL3L3, CCL5, CCN1, CCN2, CCN3,
CCN4, CCN5, CCN6, CD2, CD34, CD36, CD4, CD40LG, CD44, CD47, CD63, CD8A, CD99, CFAP92, CFH, CFP, CILP, CLEC4G, CLSTN2, CNMD, COL10A1, COL18A1, COL1A1, COL21A1, COL2A1,
COL4A2, COL5A2, COMP, CPED1, CXCL1, CXCL6, CXCL8, CYB561D2, DCC, DCN, DLL4, EFNB2, EGF, ELN, EMC1, ESAM, ESM1, EXTL1, F2, F2R, F2RL3, F3, F8, F9, FBN1,
FGF1, FGF13, FGF2, FGF8, FLT1, FMOD, FN1, FUCA2, FURIN, FYRD1, GAS6, GCFC2, GP1BA, GP6, GP9, GPC6, GRN, H2BC12, HABP2, HAPLN1, HBA1, HGF, HOXC4, HRG, HS6ST2,
HSA-MIR-181D-5P, HSA-MIR-302D-3P, HYAL2, IBSP, ICAM1, IFNG, IGF1, IHH, IL10, IL1A, IL1B, IL3, IL33, IL6, INTS7, ISM1, ISM2, ITGA2, ITGA2B, ITGAM, ITGAV, ITGB3, IVD, JOSD1, KDR,
KNG1, KRT83, LDLR, LGI2, LRP1, LUM, MAEA, MAPK8, MATN1, MBIP, MDK, MGP, MMP1, MMP10, MMP13, MMP14, MMP15, MMP17, MMP19, MMP2, MMP27, MMP28, MMP3, MMP7, MMP8,
MMP9, MPDU1, MPO, MXRA5, MYOC, NANP, NBEAL2, NCAN, NELL2, NID1, NLRP14, NOTCH1, OGN, OLFM1, OSM, PAGE4, PAPLN, PDGFA, PES1, PF4, PGF, PGR, PHEX, PHYHIP, PLA2G1B,
PLA2R1, PLAT, PLAU, PLG, POFUT1, POFUT2, POFUT4, POSTN, PPBP, PPP6R2, PRELP, PRG4, PRR13, PRR4, PRSS23, PTGS2, PTHLH, PTN, PTPRZ1, RALGDS, RECK, RELN, REXO1, RSPO1, RSPO2,
RSPO3, RSPO4, RUNX2, SCARB2, SCNM1, SDC1, SELE, SELP, SEMA5A, SEMA6B, SENP7, SERPINC1, SERPINE1, SERPINE2, SERPINF1, SERPINF2, SGPP1, SIRPA, SIRPG, SLPI, SMAD2, SNORD94, SOWAHA, SOX15, SOX9,
SPARC, SPARCL1, SPON2, SPP1, SRY, SUPT3H, TGFB1, TGFB2, TGFB3, TGFBI, THBD, THBS1, THBS2, THBS3, THBS4, THPO, THSD1, THSD4, THSD7A, TIMP1, TIMP2, TIMP3, TIMP4, TNC, TNF,
TNFAIP6, TP53, TSPEAR, TSR1, TSR2, TSR3, TYMP, UNC5C, VCAM1, VCAN, VEGFA, VEGFC, VTN, VWF, WDTC1, WNT4, ZSWIM5
